# regulation of hemopoiesis (GO:1903706)

Organism: Homo sapiens
Source: miEAA, GO Annotations indirect mature

microRNAs (207):
hsa-let-7a-3p, hsa-let-7b-3p, hsa-let-7b-5p, hsa-let-7f-1-3p, hsa-let-7f-2-3p, hsa-let-7g-5p, hsa-miR-1-3p, hsa-miR-10a-5p, hsa-miR-1185-1-3p, hsa-miR-1185-2-3p, hsa-miR-1202, hsa-miR-1204, hsa-miR-122-5p, hsa-miR-1225-3p, hsa-miR-1234-3p, hsa-miR-1236-3p, hsa-miR-1245b-3p, hsa-miR-1248, hsa-miR-1249-5p, hsa-miR-127-5p, hsa-miR-1275, hsa-miR-1277-5p, hsa-miR-1285-5p, hsa-miR-129-5p, hsa-miR-1294,
hsa-miR-134-5p, hsa-miR-138-5p, hsa-miR-143-5p, hsa-miR-155-5p, hsa-miR-17-3p, hsa-miR-183-5p, hsa-miR-186-5p, hsa-miR-188-5p, hsa-miR-18a-3p, hsa-miR-190a-3p, hsa-miR-1914-5p, hsa-miR-193a-5p, hsa-miR-193b-3p, hsa-miR-1972, hsa-miR-1976, hsa-miR-21-5p, hsa-miR-221-3p, hsa-miR-223-5p, hsa-miR-2681-5p, hsa-miR-26b-5p, hsa-miR-296-3p, hsa-miR-300, hsa-miR-3118, hsa-miR-3127-3p, hsa-miR-3134,
hsa-miR-3135b, hsa-miR-3136-5p, hsa-miR-3154, hsa-miR-3163, hsa-miR-3179, hsa-miR-3194-5p, hsa-miR-320e, hsa-miR-331-3p, hsa-miR-335-5p, hsa-miR-340-5p, hsa-miR-3616-5p, hsa-miR-3652, hsa-miR-376a-3p, hsa-miR-376b-3p, hsa-miR-378a-5p, hsa-miR-381-3p, hsa-miR-382-3p, hsa-miR-3919, hsa-miR-3927-3p, hsa-miR-3928-5p, hsa-miR-3972, hsa-miR-410-3p, hsa-miR-425-5p, hsa-miR-4260, hsa-miR-4289,
hsa-miR-4292, hsa-miR-4308, hsa-miR-4311, hsa-miR-4316, hsa-miR-432-5p, hsa-miR-4328, hsa-miR-4430, hsa-miR-4439, hsa-miR-4443, hsa-miR-4447, hsa-miR-4451, hsa-miR-4454, hsa-miR-4468, hsa-miR-4472, hsa-miR-450a-2-3p, hsa-miR-4510, hsa-miR-4513, hsa-miR-4525, hsa-miR-4534, hsa-miR-4635, hsa-miR-4650-5p, hsa-miR-4654, hsa-miR-4659a-5p, hsa-miR-4659b-5p, hsa-miR-4665-3p,
hsa-miR-4665-5p, hsa-miR-4666a-3p, hsa-miR-4668-3p, hsa-miR-4676-5p, hsa-miR-4723-5p, hsa-miR-4756-3p, hsa-miR-4769-5p, hsa-miR-4776-3p, hsa-miR-4789-5p, hsa-miR-4795-5p, hsa-miR-484, hsa-miR-488-3p, hsa-miR-497-5p, hsa-miR-5008-3p, hsa-miR-501-5p, hsa-miR-5010-5p, hsa-miR-5011-5p, hsa-miR-504-3p, hsa-miR-5088-3p, hsa-miR-5088-5p, hsa-miR-510-3p, hsa-miR-511-3p, hsa-miR-5187-5p, hsa-miR-526b-5p, hsa-miR-541-3p,
hsa-miR-545-3p, hsa-miR-548as-3p, hsa-miR-548q, hsa-miR-5572, hsa-miR-5590-5p, hsa-miR-5681a, hsa-miR-5683, hsa-miR-5692a, hsa-miR-5693, hsa-miR-5698, hsa-miR-573, hsa-miR-574-5p, hsa-miR-575, hsa-miR-576-5p, hsa-miR-580-5p, hsa-miR-590-3p, hsa-miR-6126, hsa-miR-6127, hsa-miR-6129, hsa-miR-6130, hsa-miR-6132, hsa-miR-6133, hsa-miR-6134, hsa-miR-625-5p, hsa-miR-649,
hsa-miR-6499-3p, hsa-miR-6505-5p, hsa-miR-6510-5p, hsa-miR-6515-5p, hsa-miR-654-5p, hsa-miR-6715a-3p, hsa-miR-6728-5p, hsa-miR-6730-5p, hsa-miR-6735-3p, hsa-miR-6737-3p, hsa-miR-6751-5p, hsa-miR-6756-3p, hsa-miR-6769a-3p, hsa-miR-6769a-5p, hsa-miR-6769b-5p, hsa-miR-6770-5p, hsa-miR-6771-3p, hsa-miR-6782-5p, hsa-miR-6787-3p, hsa-miR-6790-3p, hsa-miR-6791-5p, hsa-miR-6797-5p, hsa-miR-6801-5p, hsa-miR-6803-5p, hsa-miR-6806-3p,
hsa-miR-6821-3p, hsa-miR-6822-3p, hsa-miR-6827-5p, hsa-miR-6828-5p, hsa-miR-6831-3p, hsa-miR-6831-5p, hsa-miR-6836-5p, hsa-miR-6840-3p, hsa-miR-6844, hsa-miR-6855-3p, hsa-miR-6857-3p, hsa-miR-6861-3p, hsa-miR-6864-5p, hsa-miR-6866-3p, hsa-miR-6867-5p, hsa-miR-6870-5p, hsa-miR-7107-5p, hsa-miR-7109-5p, hsa-miR-7111-5p, hsa-miR-7157-3p, hsa-miR-7515, hsa-miR-758-3p, hsa-miR-7856-5p, hsa-miR-8063, hsa-miR-8082,
hsa-miR-8485, hsa-miR-877-3p, hsa-miR-885-3p, hsa-miR-891a-3p, hsa-miR-92a-2-5p, hsa-miR-9500, hsa-miR-98-3p
